Transcription factor: NR2C2 (nuclear receptor subfamily 2 group C member 2)
Species: Homo sapiens
Database: ChEA3 tissue library, all tissues
Content: genes co-expressed with the factor in samples of this tissue

Co-expressed genes (300):
DDX17, UBR4, SMG1, WASH5P, SRRM2, MACF1, USP24, TRRAP, HUWE1, OGT, TRAPPC10, RNF169, WNK1, RBM33, NUFIP2, VPS13D, ACIN1, SP1, SRCAP, HECTD4, BIRC6, LENG8, MED13L, CNOT1, HERC1,
TRIP12, KDM3B, HNRNPU, BRD2, NSD1, UBR5, KDM5C, WDR26, PRPF8, ZNF592, MYCBP2, MED13, HTT, PRRC2A, PRRC2B, DIDO1, NUP153, ATM, PCNX1, KDM2A, KAT6A, ZKSCAN8, ATP11B, BLTP1, TOP2B,
TCF20, PRKDC, ZNF609, SF1, STRN, ZC3H11A, CHD3, TRIO, DNHD1, UTRN, MDN1, RALGAPB, AKAP13, MPRIP, PANK3, PLCG1, SPEN, PI4KA, MCM3AP, RNF213, NIN, DDX42, ESYT2, EP400, BLTP2,
TASOR2, SFPQ, NUMA1, PHF2, NUP98, PBX2, DCAF8, KMT2A, NUP210, CREBZF, LDB1, DDX39B, SP3, KMT2D, MECP2, CREBBP, AHCTF1, CFLAR, LRBA, ARHGAP35, POLE, MLLT6, DYNC1H1, SUGP2, CUL9,
RP11-488L18.4, NFAT5, ELK4, MARF1, MICAL3, SPTAN1, PKD1P1, EP300, EIF4B, AHSA2P, CHD2, SPTBN1, VPS13C, PICALM, BAZ2A, CEP350, AHNAK, UBP1, SPG11, CDK12, RBL2, WDR82, SMCHD1, CPSF7, URB1,
MTOR, ASXL1, POM121, NSD2, GTF2I, LRRC37A4P, RREB1, HNRNPUL1, DNM2, HERC2, HIPK1, CICP14, TEP1, AFF4, ILF3, ICE1, ALMS1, CRAMP1, UGGT1, SYNGAP1, NOTCH2, KHNYN, RBM15, SUPT6H, KMT2B,
KLF13, USP34, INPP4A, PHF12, TMEM63A, RP11-958N24.1, ERBIN, ATXN2L, SMCR8, GCN1, RIC1, SETD1B, MAPK8IP3, LNPEP, POLR2A, HNRNPL, SLC7A6, TAF1, ZBTB40, NLRC5, ANKRD17, WDFY3, SMG1P1, MKI67, NOP9,
RP11-124L9.2, YLPM1, UBTF, IGF2R, CABIN1, SBF1, CCDC88C, STAT5B, ZNF507, CBL, ATXN1L, NSUN5P1, PLCG2, MAPK1, TAOK1, MED12, ZFP91, ANKRD52, HELZ, SF3B3, NIPBL, ZNF646, PTAR1, DYRK1A, MBNL1,
SEC16A, CHD4, HP1BP3, SNRNP200, HCFC1, CDKN1B, FAM168B, RANBP2, NPIPA1, DOCK11, PDS5A, KDM7A, CMTR1, SLC12A6, TRANK1, INTS3, ZMIZ2, B4GALNT2, AFF1, ASXL2, ANKRD30BL, TAOK2, SSH2, RELCH, SMG1P3,
ZBTB37, SMG7, HDAC4, ADD1, TGOLN2, DOCK8, NUP205, FAM53B, ARHGEF2, ATXN7, CIC, DIAPH1, TLN1, ADAR, KMT2C, SCAF8, SUN2, EPB41, SMAD4, BRAF, DOCK2, TATDN2, USP25, ATXN7L3, ANAPC1,
RERE, INPPL1, MADD, RP11-206L10.2, CYTH1, XPO1, TRIM66, NF1, PURB, GTF3C1, DNAH1, ATG2B, DENND4B, PACS1, MSI2, SMC1A, BTAF1, AKNA, ARFGEF2, FBRS, RAPGEF6, TET3, PPP4R3A, LIMD1, PDCD6IP,
IKZF1, HERC2P2, MAP3K1, DDX6, PIKFYVE, UPF1, FAM241A, BCL2, CLTC, CDK5RAP2, FRYL, MTCL2, ARID1A, SZT2, HECTD1, IPO7, ARFGEF1, DMXL1, ETS1, MAP3K2, RPTOR, SF3B1, FAM168A, VPS13A, NBEAL2
